Organism: Homo sapiens
Source: RegNetwork

Targets (6):
MYO1C, PCNA, SMARCA1, SMARCA5, SMARCE1, SMARCC2

Regulator: BAZ1B (bromodomain adjacent to zinc finger domain 1B)
